microRNA set: retinol metabolic process
Species: Homo sapiens
Database: miEAA, miRPathDB GO Biological process mature

microRNAs (1):
hsa-miR-628-3p
